# Peli1

Organism: Mus musculus
Source: miEAA, NPInter mature

microRNAs (38):
mmu-miR-101a-3p, mmu-miR-10a-3p, mmu-miR-140-3p, mmu-miR-153-3p, mmu-miR-155-5p, mmu-miR-183-3p, mmu-miR-1903, mmu-miR-1933-3p, mmu-miR-1941-3p, mmu-miR-1982-3p, mmu-miR-21a-3p, mmu-miR-21c, mmu-miR-22-3p, mmu-miR-25-3p, mmu-miR-27a-3p, mmu-miR-27b-3p, mmu-miR-28a-3p, mmu-miR-30c-1-3p, mmu-miR-30c-2-3p, mmu-miR-32-5p, mmu-miR-344-3p, mmu-miR-363-3p, mmu-miR-367-3p, mmu-miR-376a-3p, mmu-miR-378a-3p,
mmu-miR-409-3p, mmu-miR-434-3p, mmu-miR-448-3p, mmu-miR-669f-3p, mmu-miR-669h-3p, mmu-miR-669k-3p, mmu-miR-705, mmu-miR-706, mmu-miR-878-3p, mmu-miR-92a-3p, mmu-miR-92b-3p, mmu-miR-93-3p, mmu-miR-96-5p
